# GOBP_INNER_EAR_RECEPTOR_CELL_DIFFERENTIATION

Organism: Homo sapiens
Source: MSigDB 2026.2.Hs, GO biological process

inner ear receptor cell differentiation

Members (30):
ADGRV1, ANKRD24, ATOH1, ATP8B1, CLRN2, ESRP1, GABRA5, GABRB2, GABRB3, GRXCR1, HES1, HES5, IFT88, JAG2, KCNQ1, MYO3B, MYO6, OTOGL, PAFAH1B1, PDZD7, PLS1, REST, SLC4A7, SOD1, STRC,
TPRN, TSKU, USH1C, USH2A, WHRN

Exact source: GO:0060113
